Gene set: PMC10350897-j biol-2022-0528-S1.pdf-191-ZNF385D ZNF385D
Species: Homo sapiens
Database: Enrichr library Rummagene transcription factors
Study: PMC10350897
Set type: gene sets mined from supplementary tables of open-access papers
Resource: https://rummagene.com/

Genes (39):
ZNF136, ZNF333, ZNF394, ZNF395, ZNF397, ZNF398, ZNF407, ZNF408, ZNF410, ZNF414, ZNF418, ZNF420, ZNF423, ZNF426, ZNF428, ZNF436, ZNF438, ZNF444, ZNF446, ZNF45, ZNF451, ZNF462, ZNF467, ZNF471, ZNF473,
ZNF483, ZNF496, ZNF503, ZNF507, ZNF511, ZNF512, ZNF512B, ZNF513, ZNF518A, ZNF521, ZNF524, ZNF526, ZNF532, ZNF880
